Transcription factor: ZNF280D (zinc finger protein 280D)
Organism: Homo sapiens
Source: TFLink, small- and large-scale evidence (part 2 of 2)

Targets, continued:
NAGPA, NAMPT, NAPA, NAPB, NAPEPLD, NAPG, NAPRT, NARS1, NARS2, NASP, NAT10, NAXD, NBEAL1, NBN, NBPF1, NCAPD3, NCAPG, NCAPH2, NCBP1, NCBP2, NCBP2AS2, NCK1, NCKAP5L, NCLN, NCOA4,
NCOR2, NCSTN, NDC1, NDC80, NDE1, NDFIP2, NDRG1, NDUFA11, NDUFA12, NDUFA13, NDUFA2, NDUFA3, NDUFA5, NDUFA6, NDUFA7, NDUFA9, NDUFAF1, NDUFAF3, NDUFAF5, NDUFAF8, NDUFB1, NDUFB2, NDUFB3, NDUFB5, NDUFB6,
NDUFB7, NDUFB9, NDUFC2, NDUFC2-KCTD14, NDUFS1, NDUFS2, NDUFS3, NDUFS4, NDUFS5, NDUFS7, NDUFV1, NDUFV3, NECAP1, NECAP2, NEDD1, NEDD4, NEDD8, NEDD8-MDP1, NEK1, NEK11, NEK4, NEK9, NELFA, NELFE, NEMF,
NET1, NEURL4, NF2, NFATC2IP, NFATC3, NFATC4, NFE2L1, NFE2L2, NFIA, NFKBIB, NFKBID, NFKBIL1, NFKBIZ, NFS1, NFX1, NFYC, NGDN, NGLY1, NGRN, NHEJ1, NHP2, NIBAN2, NICN1, NIF3L1, NIP7,
NIPA1, NIPAL3, NIPSNAP2, NKAP, NKAPD1, NKIRAS1, NKTR, NLRC5, NLRX1, NME1, NME2, NME7, NMNAT1, NMRAL1, NMT1, NOAZFP, NOL10, NOL11, NOL12, NOL6, NOL7, NOL8, NOLC1, NONO, NOP10,
NOP14, NOP16, NOP2, NOP53, NOP58, NOP9, NOSIP, NPC1, NPM1, NPM3, NPRL2, NQO2, NR1H2, NR1H3, NR2C1, NR2F2, NR3C1, NR4A1, NRAS, NRBF2, NRDE2, NRP1, NSA2, NSDHL, NSMCE1,
NSRP1, NSUN4, NSUN6, NT5C3A, NTAN1, NTHL1, NUAK2, NUBP1, NUBP2, NUBPL, NUCB1, NUCB2, NUCKS1, NUDC, NUDCD1, NUDCD3, NUDT13, NUDT16, NUDT19, NUDT21, NUDT5, NUDT6, NUDT9, NUF2, NUFIP1,
NUFIP2, NUMA1, NUP107, NUP133, NUP153, NUP155, NUP205, NUP214, NUP35, NUP42, NUP43, NUP58, NUP62, NUP85, NUP93, NUS1, NUTF2, NUTM1, NXN, NXT1, NXT2, OAZ2, OAZ3, OBI1, OCEL1,
OCIAD1, ODAD1, ODAD3, ODAD4, ODF2L, ODR4, OGDH, OGFOD1, OGT, OPA1, OPA3, ORC1, ORC2, ORC3, ORC4, ORMDL3, OS9, OSBP, OSBPL10, OSBPL11, OSBPL2, OSBPL3, OSBPL8, OSCAR, OSCP1,
OSGEP, OSGEPL1, OSTC, OTUB1, OTUD7A, OTUD7B, OTULIN, OXA1L, OXCT1, OXNAD1, OXR1, OXSM, OXSR1, P2RY1, P4HB, PA2G4, PAAF1, PABIR1, PABPN1, PACRGL, PACSIN3, PAFAH1B2, PAFAH1B3, PAFAH2, PAIP1,
PAIP2, PAK1, PAK1IP1, PALB2, PALM2AKAP2, PAN2, PANK3, PAPOLG, PARD6A, PARG, PARK7, PARL, PARN, PARP11, PARP3, PARP6, PARS2, PATL1, PAXBP1, PBRM1, PBX3, PC, PCBP1, PCBP2, PCBP4,
PCCA, PCDH1, PCF11, PCIF1, PCK2, PCLAF, PCM1, PCMT1, PCNA, PCNX3, PCNX4, PCSK4, PCSK5, PCSK9, PCYT1A, PDAP1, PDCD4, PDCD6, PDCD6IP, PDCD7, PDCL3, PDE6D, PDE7A, PDE8A, PDHB,
PDHX, PDIA4, PDIK1L, PDK1, PDXDC1, PEAK1, PEF1, PELI1, PELP1, PEMT, PER1, PES1, PET100, PEX1, PEX11B, PEX12, PEX13, PEX14, PEX16, PEX26, PEX3, PEX39, PEX7, PFAS, PFDN4,
PFDN5, PFDN6, PFKFB2, PFKM, PGAM5, PGAP1, PGAP3, PGAP4, PGBD4, PGGT1B, PGK1, PGM2L1, PHACTR4, PHAF1, PHAX, PHB1, PHB2, PHF1, PHF12, PHF13, PHF20, PHF23, PHF3, PHF6, PHF8,
PHGR1, PHLDA1, PHLPP1, PHPT1, PHRF1, PHYHIP, PIBF1, PICK1, PIDD1, PIGB, PIGBOS1, PIGC, PIGF, PIGG, PIGK, PIGL, PIGN, PIGO, PIGT, PIGU, PIGV, PIGW, PIH1D1, PIH1D2, PIK3C2B,
PIK3C3, PIK3R4, PIKFYVE, PIM1, PIN1, PIN4, PINX1, PIP4K2B, PIP4P1, PIP5K1B, PIPOX, PISD, PITPNB, PIWIL2, PIWIL4, PKIB, PKM, PKN2, PKNOX1, PKP2, PKP4, PLA2G15, PLA2G6, PLAA, PLAC8,
PLAC9, PLAGL1, PLBD1, PLBD2, PLCE1, PLCXD1, PLD3, PLEKHA5, PLEKHA6, PLEKHA8, PLEKHG5, PLEKHH3, PLEKHJ1, PLEKHM3, PLK3, PLK4, PLOD3, PLPBP, PLS1, PLSCR4, PMF1, PMM2, PMPCA, PMPCB, PMS2,
PNISR, PNO1, PNP, PNPLA4, PNPLA6, PNPLA8, PNPO, PNPT1, POC1A, POC1B, POC5, POGLUT2, POLA2, POLB, POLD3, POLDIP2, POLE3, POLG, POLH, POLL, POLM, POLR1A, POLR1C, POLR1D, POLR1E,
POLR1F, POLR1G, POLR2A, POLR2B, POLR2C, POLR2E, POLR2F, POLR2G, POLR2K, POLR2M, POLR3A, POLR3B, POLR3C, POLR3F, POM121, POMP, POMT2, POP5, POP7, POT1, POU6F1, PPA2, PPCDC, PPFIA3, PPFIA4,
PPFIBP1, PPIB, PPIL2, PPIL3, PPIL4, PPIP5K2, PPM1A, PPM1F, PPM1L, PPME1, PPOX, PPP1CB, PPP1R10, PPP1R11, PPP1R12B, PPP1R12C, PPP1R13L, PPP1R14B, PPP1R16A, PPP1R18, PPP1R1B, PPP1R21, PPP1R35, PPP1R37, PPP1R3D,
PPP1R8, PPP2R1A, PPP2R5A, PPP2R5B, PPP2R5E, PPP3CA, PPP4R3B, PPP5D1P, PPP6C, PPP6R1, PPRC1, PPWD1, PRAG1, PRC1, PRDM1, PRDM4, PRDX1, PREPL, PRH1, PRIM2, PRKAB1, PRKAR1A, PRKCI, PRKCSH, PRKRIP1,
PRMT3, PRMT5, PRMT9, PROKR1, PROSER3, PRP4K, PRPF18, PRPF3, PRPF31, PRPF38A, PRPF38B, PRPF4, PRPF40B, PRPF6, PRPF8, PRPSAP1, PRR13, PRR14, PRR15, PRR15L, PRR3, PRR4, PRR5L, PRRC1, PRRC2A,
PRRC2C, PRRG2, PRSS16, PRUNE1, PSAP, PSEN1, PSIP1, PSMA1, PSMA2, PSMA4, PSMA6, PSMB1, PSMB3, PSMB4, PSMB5, PSMB6, PSMB7, PSMC1, PSMC2, PSMC4, PSMC5, PSMC6, PSMD1, PSMD10, PSMD13,
PSMD14, PSMD2, PSMD3, PSMD4, PSMD7, PSMD8, PSMD9, PSME2, PSME3, PSME3IP1, PSMF1, PSMG2, PSMG4, PSORS1C1, PSPH, PSRC1, PSTK, PTBP1, PTCD1, PTCD2, PTCD3, PTCH1, PTDSS2, PTGES3, PTGES3L,
PTK2B, PTMA, PTOV1, PTP4A2, PTPA, PTPDC1, PTPN12, PTPN13, PTPN21, PTPN4, PTPN6, PTPRA, PTPRE, PTPRG, PTPRO, PTRH1, PTRH2, PTRHD1, PTS, PUM1, PUM3, PURB, PUS10, PWP1, PWWP3A,
PYGB, PYM1, PYROXD2, QARS1, QPCTL, QRICH1, QRSL1, QTRT1, QTRT2, R3HCC1L, R3HDM1, RAB10, RAB11A, RAB11B, RAB11FIP3, RAB18, RAB1A, RAB1B, RAB25, RAB27A, RAB28, RAB29, RAB2B, RAB30, RAB3GAP1,
RAB5A, RAB5C, RAB5IF, RAB6A, RAB7A, RAB8B, RABGEF1, RABGGTA, RABIF, RACK1, RAD17, RAD18, RAD51, RAD51AP1, RAD51B, RAD51C, RAD51D, RAD9A, RAD9B, RAET1L, RAG1, RALA, RALBP1, RALGAPA2, RALGAPB,
RALGPS1, RAMAC, RANBP10, RANBP2, RANBP6, RAP1B, RAP1GDS1, RAPGEF3, RARS1, RARS2, RASSF7, RB1CC1, RBAK, RBAK-RBAKDN, RBBP4, RBBP5, RBBP8, RBBP8NL, RBBP9, RBKS, RBL1, RBM12, RBM12B, RBM14, RBM15,
RBM18, RBM19, RBM23, RBM25, RBM26, RBM27, RBM28, RBM3, RBM33, RBM34, RBM39, RBM4, RBM41, RBM42, RBM45, RBM47, RBM48, RBM4B, RBM6, RBM7, RBM8A, RBMX, RBMXL1, RBPJ, RC3H2,
RCAN1, RCBTB2, RCC1L, RCCD1, RCHY1, RDH10, RDH11, RDH14, RDM1, RECQL, RECQL5, REEP6, RELCH, REPIN1, REXO2, REXO4, RFC1, RFC2, RFC3, RFC4, RFT1, RFX1, RGMB, RGS5, RGS9,
RHBDD2, RHBDD3, RHCE, RHEB, RHEBL1, RHOA, RHOC, RIC8B, RIF1, RIMKLB, RINT1, RIOK1, RIOK2, RIPK2, RITA1, RLF, RMDN1, RNASEH1, RNASEH2A, RNASEH2C, RNASEK, RNASEK-C17orf49, RNF10, RNF113A, RNF115,
RNF121, RNF123, RNF125, RNF13, RNF139, RNF167, RNF185, RNF187, RNF20, RNF220, RNF24, RNF25, RNF31, RNF34, RNF4, RNF40, RNF43, RNF7, RNFT1, RNFT2, RNH1, RNMT, RNPS1, RO60, RPA2,
RPA3, RPAP1, RPAP2, RPF1, RPF2, RPGR, RPGRIP1L, RPH3AL, RPIA, RPL11, RPL13A, RPL14, RPL15, RPL17, RPL17-C18orf32, RPL18, RPL18A, RPL19, RPL22, RPL22L1, RPL23, RPL23A, RPL24, RPL26, RPL26L1,
RPL27A, RPL28, RPL29, RPL3, RPL31, RPL34, RPL35, RPL36, RPL36AL, RPL37, RPL38, RPL39L, RPL41, RPL5, RPL6, RPL7, RPL7A, RPL7L1, RPL9, RPLP1, RPLP2, RPN1, RPN2, RPP14, RPP30,
RPP40, RPRD1A, RPRD1B, RPS11, RPS14, RPS15, RPS15A, RPS16, RPS17, RPS19, RPS19BP1, RPS2, RPS20, RPS23, RPS24, RPS25, RPS26, RPS27, RPS27A, RPS27L, RPS28, RPS29, RPS3, RPS3A, RPS4Y1,
RPS5, RPS6, RPS6KA5, RPS6KB1, RPS6KB2, RPS7, RPS8, RPS9, RPTOR, RPUSD2, RPUSD3, RRAGA, RRAS, RRM1, RRN3, RRP12, RRP15, RRP9, RSBN1, RSL1D1, RSPRY1, RSRC1, RSRC2, RSRP1, RSU1,
RTEL1, RTEL1-TNFRSF6B, RTF1, RTF2, RTL10, RTN4, RTN4IP1, RTRAF, RTTN, RUFY1, RUVBL2, RWDD1, RXRB, S100A10, S100A16, S100A2, S100A4, S100A6, S100PBP, SAAL1, SAC3D1, SACK1B, SACM1L, SAFB, SAFB2,
SAMD12, SAMD13, SAMD4B, SAMM50, SAMTOR, SAP18, SAP30, SAP30BP, SAR1A, SAR1B, SARS2, SART1, SASS6, SAT1, SAT2, SATB1, SBNO1, SC5D, SCAF1, SCAF11, SCAMP1, SCAMP2, SCAMP3, SCARB1, SCARB2,
SCFD1, SCFD2, SCML1, SCN5A, SCNM1, SCNN1A, SCO1, SCRN3, SCYL2, SCYL3, SDCCAG8, SDE2, SDF2, SDHD, SEC11A, SEC11C, SEC14L1, SEC14L5, SEC16B, SEC22A, SEC22B, SEC22C, SEC23A, SEC23IP, SEC24C,
SEC31A, SEC61A1, SEC61B, SEC61G, SECISBP2, SECISBP2L, SEL1L, SELENOF, SELENOH, SELENOI, SELENOK, SELENOP, SELENOW, SEM1, SEMA3B, SEMA3C, SEMA4B, SEMA6A, SENP1, SENP2, SEPSECS, SEPTIN2, SEPTIN7, SEPTIN8, SERAC1,
SERINC1, SERINC3, SERINC5, SERP1, SERTAD2, SERTAD3, SESN1, SETD1A, SETD3, SETD5, SETD7, SETD9, SETDB1, SETDB2, SETMAR, SF1, SF3A2, SF3A3, SF3B1, SF3B4, SF3B5, SF3B6, SFR1, SFSWAP, SFT2D3,
SFXN2, SGF29, SGO2, SGPP1, SGSM1, SGSM2, SH2B1, SH2B3, SH2D5, SH2D6, SH3BGRL2, SH3BP5L, SH3D19, SH3RF2, SH3YL1, SHARPIN, SHBG, SHC1, SHC4, SHISA5, SHLD1, SHMT2, SHPK, SHPRH, SHROOM3,
SIAE, SIDT2, SIKE1, SIM2, SIPA1L3, SIRT2, SIRT3, SIRT4, SIRT6, SKA3, SKAP2, SKIC2, SKIC3, SKIC8, SKIDA1, SKP1, SKP2, SLBP, SLC11A2, SLC12A6, SLC12A9, SLC15A4, SLC16A1, SLC16A5, SLC17A5,
SLC18B1, SLC19A2, SLC1A5, SLC22A5, SLC24A1, SLC25A1, SLC25A11, SLC25A12, SLC25A17, SLC25A19, SLC25A21, SLC25A23, SLC25A26, SLC25A27, SLC25A28, SLC25A3, SLC25A32, SLC25A36, SLC25A38, SLC25A40, SLC25A42, SLC25A44, SLC25A51, SLC25A53, SLC27A5,
SLC30A5, SLC30A6, SLC30A9, SLC31A1, SLC33A1, SLC35A1, SLC35A2, SLC35A3, SLC35A4, SLC35B1, SLC35B3, SLC35B4, SLC35E1, SLC35F3, SLC36A1, SLC38A10, SLC38A6, SLC38A7, SLC38A9, SLC39A1, SLC39A10, SLC39A13, SLC39A3, SLC39A7, SLC39A9,
SLC44A1, SLC45A4, SLC4A1AP, SLC4A2, SLC52A3, SLC5A6, SLC60A1, SLC60A2, SLC67A2, SLC7A2, SLC9A1, SLC9A6, SLC9B1, SLCO2B1, SLF1, SLIRP, SLIRP-OT1, SLMAP, SLPI, SLTM, SLX4IP, SMAD7, SMAGP, SMARCA2, SMARCAD1,
SMARCAL1, SMARCC1, SMARCC2, SMARCD2, SMC2, SMC3, SMCO4, SMCR8, SMG1, SMG5, SMG7, SMG8, SMG9, SMIM12, SMIM13, SMIM15, SMIM20, SMIM26, SMIM30, SMIM31, SMIM7, SMNDC1, SMPD3, SMPD4, SMU1,
SMUG1, SMYD5, SNAP23, SNAPC1, SNAPC3, SNAPC5, SND1, SNF8, SNIP1, SNRNP200, SNRNP35, SNRNP40, SNRPA1, SNRPB2, SNRPC, SNRPD1, SNRPD2, SNRPD3, SNRPE, SNRPG, SNU13, SNW1, SNX1, SNX11, SNX12,
SNX13, SNX14, SNX15, SNX16, SNX17, SNX27, SNX29, SNX3, SNX5, SNX6, SNX8, SOCS4, SOCS7, SOD2, SON, SORL1, SOS1, SOX12, SOX6, SOX7, SP2, SP8, SPA17, SPACA5, SPAG16,
SPAG4, SPAG7, SPAST, SPATA17, SPATA2, SPATA24, SPATA7, SPATS2L, SPC25, SPCS2, SPDL1, SPEF1, SPG7, SPHK1, SPHK2, SPNS1, SPOCD1, SPOP, SPPL2A, SPPL3, SPRED2, SPRING, SPRTN, SPRY4, SPRYD3,
SPSB3, SPTBN4, SPTLC1, SPTLC2, SPTY2D1, SRA1, SRCAP, SREBF2, SREK1, SREK1IP1, SRFBP1, SRGAP3, SRI, SRP19, SRP54, SRP72, SRPRA, SRPRB, SRRM1, SRRM2, SRRM5, SRRT, SRSF10, SRSF11, SRSF2,
SRSF3, SRSF5, SRSF7, SSBP1, SSBP2, SSR1, SSR2, SSR3, SSTR5, SSU72, ST13, ST20, ST3GAL2, ST3GAL3, ST7, STAM, STAM2, STAMBP, STAP2, STARD10, STARD3NL, STARD4, STAT2, STAT3, STAT6,
STAU1, STAU2, STIL, STIM2, STING1, STIP1, STK16, STK35, STK36, STK4, STK40, STMN3, STN1, STOML2, STPG1, STPG2, STRADB, STRAP, STRIP1, STRIP2, STRN, STT3B, STX10, STX18, STX3,
STX4, STX8, STXBP1, STXBP3, STXBP4, STYK1, STYX, STYXL1, SUB1, SUCLG1, SUCLG2, SUCO, SUGCT, SUGP1, SUGT1, SUMF1, SUMF2, SUMO1, SUN1, SUPT16H, SUPT3H, SUPT5H, SUPT6H, SUPT7L, SUPV3L1,
SURF6, SUV39H2, SWSAP1, SWT1, SYAP1, SYF2, SYMPK, SYNCRIP, SYNJ2BP, SYNJ2BP-COX16, SYS1, SYS1-DBNDD2, SYT8, SYVN1, SZT2, TAB3, TACC2, TACC3, TACO1, TADA1, TADA3, TAF10, TAF11, TAF13, TAF15,
TAF1A, TAF1C, TAF2, TAF5, TAF7, TAF8, TAF9, TAFA2, TAFAZZIN, TAGLN2, TAMM41, TANC1, TANK, TAPT1, TARBP2, TARDBP, TARS1, TARS2, TAS2R14, TASOR2, TATDN1, TBC1D1, TBC1D15, TBC1D2, TBC1D22A,
TBC1D22B, TBC1D25, TBC1D32, TBC1D4, TBC1D7, TBC1D8B, TBCC, TBCCD1, TBCE, TBCK, TBL1X, TBL3, TBP, TBPL1, TBX3, TBX6, TCEA1, TCEANC2, TCERG1, TCF12, TCF3, TCHP, TCP1, TCP11L1, TCP11L2,
TCTA, TCTN3, TDG, TDP2, TDRD3, TEAD4, TECPR1, TEDC1, TEFM, TENT2, TEP1, TEPSIN, TERF2, TERF2IP, TESK2, TEX14, TFAM, TFAP2A, TFCP2, TFDP1, TFEB, TFG, TFIP11, TFPT, TFRC,
TGDS, TGIF1, TGOLN2, THADA, THAP1, THAP11, THAP6, THAP7, THAP8, THAP9, THBS3, THEM4, THG1L, THNSL1, THOC1, THOC2, THOC5, THOC6, THRAP3, THRB, THTPA, THUMPD1, THUMPD3, THYN1, TIA1,
TIAL1, TICAM2, TICRR, TIFA, TIGD4, TIMM10, TIMM10B, TIMM13, TIMM17A, TIMM21, TIMM22, TIMM23B, TIMM29, TIMM50, TIMM8B, TIMMDC1, TINF2, TIPARP, TIPIN, TIPRL, TJP1, TJP2, TJP3, TLCD1, TLCD2,
TLCD3B, TLE3, TLE4, TLN1, TLN2, TM2D1, TM2D3, TM7SF2, TM7SF3, TM9SF2, TM9SF4, TMA16, TMA7, TMBIM1, TMBIM4, TMC1, TMCC2, TMCC3, TMED10, TMED2, TMED4, TMED5, TMED7, TMEM101, TMEM102,
TMEM106C, TMEM109, TMEM115, TMEM116, TMEM120B, TMEM125, TMEM126A, TMEM126B, TMEM127, TMEM129, TMEM14C, TMEM160, TMEM161A, TMEM161B, TMEM165, TMEM167A, TMEM167B, TMEM177, TMEM179B, TMEM183A, TMEM184A, TMEM184C, TMEM186, TMEM208, TMEM209,
TMEM217, TMEM218, TMEM219, TMEM223, TMEM230, TMEM234, TMEM243, TMEM245, TMEM248, TMEM258, TMEM260, TMEM267, TMEM272, TMEM33, TMEM38A, TMEM38B, TMEM39A, TMEM41A, TMEM41B, TMEM43, TMEM52, TMEM53, TMEM59, TMEM62, TMEM68,
TMEM69, TMEM70, TMEM79, TMEM82, TMEM87A, TMEM94, TMF1, TMOD3, TMPO, TMPRSS4, TMTC3, TMUB1, TMUB2, TMX1, TMX3, TNFAIP1, TNFRSF10A, TNFRSF1A, TNKS, TNPO2, TNPO3, TOB1, TOB2, TOGARAM1, TOLLIP,
TOMM20, TOMM22, TOMM34, TOMM40L, TOMM5, TOMM6, TOMM7, TOMM70, TOP2A, TOP2B, TOP3A, TOP3B, TOPORS, TOR1AIP1, TOR1AIP2, TOR4A, TOX4, TP53, TP53BP1, TP53I3, TP53RK, TPD52L1, TPD52L2, TPGS1, TPGS2,
TPM3, TPP2, TPR, TPRG1, TPRKB, TPX2, TRA2A, TRAF4, TRAF6, TRAF7, TRAFD1, TRAK1, TRAK2, TRAPPC1, TRAPPC4, TRAPPC6A, TRAPPC8, TRIAP1, TRIB1, TRIM2, TRIM21, TRIM25, TRIM26, TRIM27, TRIM28,
TRIM29, TRIM31, TRIM35, TRIM37, TRIM4, TRIM41, TRIM46, TRIM47, TRIM5, TRIM59, TRIP10, TRIP12, TRIP4, TRIT1, TRMT1, TRMT10A, TRMT10B, TRMT10C, TRMT11, TRMT13, TRMT1L, TRMT5, TRMT6, TRMT61B, TRPM7,
TRUB1, TRUB2, TSACC, TSC1, TSC2, TSC22D4, TSEN2, TSFM, TSG101, TSGA10, TSLIG1, TSLIG2, TSLIG3A, TSLIG3B, TSN, TSNAX, TSNAX-DISC1, TSNAXIP1, TSPAN13, TSPAN8, TSR1, TSSC4, TSSK6, TSTD2, TTBK1,
TTBK2, TTC1, TTC13, TTC14, TTC16, TTC17, TTC21A, TTC21B, TTC22, TTC23, TTC31, TTC32, TTC33, TTC4, TTC5, TTC7A, TTC9C, TTF1, TTI1, TTI2, TTK, TTLL11, TTLL5, TUBB2B, TUBB4B,
TUBD1, TUBGCP6, TUFM, TULP3, TUT1, TVP23B, TWSG1, TXN, TXN2, TXNDC17, TXNDC9, TXNIP, TXNL1, TXNL4B, TXNRD1, TYK2, TYSND1, TYW1, TYW1B, TYW2, TYW3, TYW5, TZMP1, U2AF2, U2SURP,
UACA, UBA1, UBA52, UBAC1, UBAC2, UBAP1, UBAP2, UBAP2L, UBB, UBC, UBE2B, UBE2D3, UBE2D4, UBE2H, UBE2I, UBE2M, UBE2Q1, UBE2S, UBE2T, UBE2V1, UBE2W, UBE2Z, UBE3B, UBE4A, UBE4B,
UBFD1, UBIAD1, UBL3, UBL5, UBL7, UBLCP1, UBN2, UBP1, UBQLN1, UBQLN4, UBR1, UBR2, UBR4, UBR7, UBXN1, UBXN4, UBXN8, UCHL3, UCHL5, UEVLD, UFC1, UFD1, UFL1, UFSP1, UFSP2,
UGDH, UGGT1, ULBP2, ULK3, ULK4, UMAD1, UMPS, UNC45A, UNC50, UNK, UPF2, UQCC1, UQCC2, UQCC4, UQCC6, UQCR10, UQCR11, UQCRC1, UQCRC2, UQCRH, UQCRQ, URB2, URM1, UROD, UROS,
USE1, USF1, USF3, USP13, USP15, USP16, USP28, USP3, USP30, USP35, USP36, USP40, USP42, USP43, USP47, USP48, USP5, USP53, USP8, UTP11, UTP15, UTP18, UTP20, UTP25, UTP3,
UTP6, UTRN, UXT, VAMP1, VAMP4, VAMP7, VAMP8, VAPA, VARS2, VASP, VAV1, VCP, VCPIP1, VEZF1, VEZT, VILL, VIPAS39, VIRMA, VKORC1, VMA12, VMAC, VMP1, VPS11, VPS25, VPS26B,
VPS26C, VPS29, VPS33A, VPS33B, VPS35L, VPS37A, VPS39, VPS41, VPS4B, VPS50, VPS51, VPS72, VRK1, VRK2, VRK3, VRTN, VTA1, VTI1B, VWA7, VXN, WAC, WARS2, WASF2, WASHC4, WBP1L,
WBP2, WDCP, WDFY2, WDFY3, WDHD1, WDPCP, WDR11, WDR12, WDR26, WDR27, WDR3, WDR37, WDR4, WDR43, WDR45, WDR46, WDR48, WDR53, WDR55, WDR59, WDR5B, WDR6, WDR62, WDR7, WDR70,
WDR74, WDR75, WDR81, WDR82, WDR83, WDR83OS, WDR87, WDR89, WDSUB1, WFDC3, WHAMM, WIPI2, WNK1, WNK4, WRAP53, WSB2, WTAP, WWOX, XAB2, XKR6, XKR9, XPC, XPNPEP3, XPO1, XPO6,
XRCC4, XRCC5, XRCC6, XRN2, XRRA1, YAE1, YAP1, YARS1, YBEY, YBX1, YBX3, YEATS4, YIPF2, YIPF3, YIPF4, YIPF5, YIPF6, YJU2, YJU2B, YKT6, YME1L1, YOD1, YPEL5, YTHDC1, YTHDC2,
YTHDF3, YWHAE, YWHAG, YWHAZ, YY1AP1, ZAR1L, ZBED11, ZBED5, ZBED6, ZBED8, ZBED8L, ZBTB11, ZBTB14, ZBTB17, ZBTB21, ZBTB22, ZBTB26, ZBTB3, ZBTB35, ZBTB37, ZBTB4, ZBTB41, ZBTB43, ZBTB45, ZBTB49,
ZBTB6, ZBTB7C, ZBTB9, ZC3H10, ZC3H11A, ZC3H13, ZC3H15, ZC3H7A, ZC3HAV1, ZC3HC1, ZCCHC17, ZCCHC4, ZCCHC7, ZCCHC8, ZCCHC9, ZDHHC17, ZDHHC4, ZDHHC5, ZDHHC7, ZFAND2B, ZFAND3, ZFAND5, ZFHX2, ZFP30, ZFP36L1,
ZFP37, ZFP91, ZFP91-CNTF, ZFPL1, ZFYVE1, ZFYVE16, ZFYVE19, ZFYVE26, ZFYVE27, ZFYVE28, ZGRF1, ZKSCAN2, ZKSCAN5, ZKSCAN8, ZMAT2, ZMAT5, ZMPSTE24, ZMYM1, ZMYM6, ZNF10, ZNF12, ZNF121, ZNF133, ZNF136, ZNF138,
ZNF14, ZNF143, ZNF146, ZNF165, ZNF169, ZNF17, ZNF174, ZNF18, ZNF181, ZNF182, ZNF184, ZNF189, ZNF19, ZNF195, ZNF2, ZNF207, ZNF212, ZNF213, ZNF219, ZNF224, ZNF225, ZNF226, ZNF227, ZNF230, ZNF239,
ZNF24, ZNF248, ZNF25, ZNF250, ZNF26, ZNF260, ZNF263, ZNF266, ZNF274, ZNF277, ZNF280D, ZNF282, ZNF283, ZNF286A, ZNF292, ZNF3, ZNF302, ZNF324, ZNF326, ZNF335, ZNF337, ZNF33B, ZNF35, ZNF354A, ZNF354B,
ZNF37A, ZNF383, ZNF384, ZNF391, ZNF394, ZNF397, ZNF398, ZNF404, ZNF408, ZNF410, ZNF417, ZNF426, ZNF428, ZNF431, ZNF436, ZNF444, ZNF446, ZNF45, ZNF451, ZNF460, ZNF473, ZNF484, ZNF485, ZNF490, ZNF500,
ZNF501, ZNF502, ZNF510, ZNF512, ZNF514, ZNF518A, ZNF524, ZNF526, ZNF529, ZNF546, ZNF551, ZNF552, ZNF555, ZNF557, ZNF561, ZNF562, ZNF565, ZNF566, ZNF569, ZNF570, ZNF572, ZNF574, ZNF576, ZNF581, ZNF582,
ZNF584, ZNF585B, ZNF586, ZNF587, ZNF587B, ZNF589, ZNF594, ZNF596, ZNF599, ZNF614, ZNF615, ZNF620, ZNF621, ZNF628, ZNF629, ZNF644, ZNF646, ZNF649, ZNF653, ZNF654, ZNF668, ZNF669, ZNF672, ZNF674, ZNF684,
ZNF687, ZNF688, ZNF689, ZNF691, ZNF695, ZNF701, ZNF708, ZNF714, ZNF721, ZNF74, ZNF740, ZNF747, ZNF749, ZNF76, ZNF764, ZNF770, ZNF774, ZNF775, ZNF776, ZNF778, ZNF780B, ZNF785, ZNF786, ZNF79, ZNF790,
ZNF791, ZNF805, ZNF81, ZNF823, ZNF829, ZNF830, ZNF837, ZNF843, ZNF846, ZNF860, ZNF862, ZNF891, ZNF92, ZNFX1, ZNHIT1, ZNHIT2, ZNHIT3, ZNRF2, ZRANB2, ZRANB3, ZSCAN2, ZSCAN20, ZSCAN21, ZSCAN22, ZSCAN25,
ZSCAN26, ZSCAN30, ZSCAN32, ZSCAN5A, ZSCAN9, ZSWIM1, ZSWIM8, ZSWIM9, ZUP1, ZW10, ZWINT, ZZEF1, ZZZ3
